Organism: Canis lupus familiaris
Source: Gene Ontology annotations
Aspect: molecular function
Evidence codes: IBA biological aspect of ancestor; IEA electronic annotation

Genes annotated directly (2):
- PPP4R2: enables, IEA; IBA
- PPP2R2D: enables, IEA; IBA

Genes annotated directly: enables, IEA (26):
PPP1R3B, PPP2R5D, PPP2R5B, PPP2R3B, PPP2R2A, CSNK2A1, PPP2R2C, CNEP1R1, LOC477273, PPP1R16B, PPP2R5C, PPP4R3B, A0A8I3S1E4, PPP2R1A, PPP1R14C, LOC491791, PPP1R10, PPP2R3A, PPP2R5A, PPP2R5E, PPP1R8, PPP6R3, PPP4R3A, PPP1R14B, CDCA2,
PPP2R2B

Genes annotated directly: enables, IBA; IEA (7):
PPP1R15A PPP1R15B PPP2R1B PPP4R1 PPP4R4 PPP6R1 PPP6R2

Genes annotated directly: enables, IBA (4):
A0A8I3MLN3, IGBP1, LOC488929, WBP11

Further genes annotated to more specific terms (40):
A0A8I3MLK6, A0A8I3QRP8, AMBRA1, ARPP19, B3GAT3, CIP2A, CRY2, DMPK, ENSA, GNA12, IGFBP3, LGALS3, LMTK2, LOC100684762, LOC488909, MGAT5, PABIR2, PABIR3, PHACTR1, PHACTR2, PHACTR3, PHACTR4, PPME1, PPP1R11, PPP1R12C,
PPP1R14A, PPP1R14D, PPP1R17, PPP1R1A, PPP1R1B, PPP1R1C, PPP1R2, PPP1R2C, PTPA, RCAN1, RCAN2, RCAN3, TPRN, VRK3, YWHAE

GO term: protein phosphatase regulator activity
Binds to and modulates the activity of a protein phosphatase.
Identifier: GO:0019888
Parent terms: is a phosphatase regulator activity
Child terms with annotated genes: protein phosphatase inhibitor activity (34); calcium-dependent protein serine/threonine phosphatase regulator activity (3); myosin phosphatase regulator activity (3); protein phosphatase activator activity (16)
